Hyperthyroidism
Homo sapiens, Comparative Toxicogenomics Database

Identifier: MESH:D006980

Marker or mechanism genes (9):
- GSR (glutathione-disulfide reductase): PMID 19914224
- SOD1 (superoxide dismutase 1): PMID 19914224
- PON1 (paraoxonase 1): PMID 14678291
- SOD2 (superoxide dismutase 2): PMID 19914224
- TSHR (thyroid stimulating hormone receptor): PMID 7800007, 8413627, 8964822
- CAT (catalase): PMID 23391542
- CARTPT (CART prepropeptide): PMID 12395121
- AQP1 (aquaporin 1 (Colton blood group)): PMID 12621104
- GPX1 (glutathione peroxidase 1): PMID 19914224
